microRNA set: positive regulation of Ras protein signal transduction (GO:0046579)
Species: Rattus norvegicus
Database: miEAA, GO Annotations indirect mature

microRNAs (6):
rno-let-7d-5p, rno-miR-1-3p, rno-miR-206-3p, rno-miR-320-3p, rno-miR-34a-3p, rno-miR-34a-5p
